N-terminal peptidyl-methionine acetylation
Saccharomyces cerevisiae S288C, Gene Ontology annotations

The acetylation of the N-terminal methionine of proteins to form the derivative N-acetyl-L-methionine.

Identifier: GO:0017196
Parent terms: is a N-terminal protein amino acid acetylation; is a peptidyl-methionine modification
Aspect: biological process
Evidence codes: IGI genetic interaction; IMP mutant phenotype

Genes annotated directly (3):
- NAT3 (peptide alpha-N-acetyltransferase complex B subunit NAT3): involved in, IMP PMID:10545125
- MDM20 (Mdm20p): involved in, IGI with ACT1 PMID:12783868; IGI with RNR4 PMID:12783868; IGI with TPM1 PMID:12783868; IMP PMID:12783868
- NAT2 (Nat2p): involved in, IMP PMID:8175741
